Organism: Homo sapiens
Source: Comparative Toxicogenomics Database

Marker or mechanism genes (40):
- SOD2 (superoxide dismutase 2): PMID 21749277
- TEAD1B: PMID 27935819
- CCN2A: PMID 27935819
- IQGAP1 (IQ motif containing GTPase activating protein 1): PMID 27935819
- RELA (RELA proto-oncogene, NF-kB subunit): PMID 20932960
- SOX2 (SRY-box transcription factor 2): PMID 27935819
- NRARP (NOTCH regulated ankyrin repeat protein): PMID 21127729
- EML4 (EMAP like 4): PMID 22986231
- TGFB1A: PMID 27935819
- TGFBR2 (transforming growth factor beta receptor 2): PMID 27935819
- TP53 (tumor protein p53): PMID 16860786
- FJX1 (four-jointed box kinase 1): PMID 27935819
- VEGFA (vascular endothelial growth factor A): PMID 20932960
- HES5 (hes family bHLH transcription factor 5): PMID 21127729
- PCNA (proliferating cell nuclear antigen): PMID 20932960
- SPP1 (secreted phosphoprotein 1): PMID 16651633
- DAPK1 (death associated protein kinase 1): PMID 17319784
- SOX9A: PMID 27935819
- YAP1 (Yes1 associated transcriptional regulator): PMID 27935819
- CYP2C9 (cytochrome P450 family 2 subfamily C member 9): PMID 16475710
- ITGB2 (integrin subunit beta 2): PMID 27935819
- DLL1 (delta like canonical Notch ligand 1): PMID 21127729
- HBEGFA: PMID 27935819
- MGMT (O-6-methylguanine-DNA methyltransferase): PMID 20131314
- ALK (ALK receptor tyrosine kinase): PMID 22986231
- HBEGFB: PMID 27935819
- SMO (smoothened, frizzled class receptor): PMID 9581815
- IQGAP2 (IQ motif containing GTPase activating protein 2): PMID 27935819
- PTCH1 (patched 1): PMID 9581815
- ZEB1B: PMID 27935819
- CDK4 (cyclin dependent kinase 4): PMID 20932960
- PON1 (paraoxonase 1): PMID 16002382
- AMOT (angiomotin): PMID 27935819
- HRAS (HRas proto-oncogene, GTPase): PMID 27935819
- S100B (S100 calcium binding protein B): PMID 27935819
- CDKN2A (cyclin dependent kinase inhibitor 2A): PMID 15144691, 16860786
- CCND1 (cyclin D1): PMID 20932960, 27935819
- DTX2 (deltex E3 ubiquitin ligase 2): PMID 21127729
- IL2 (interleukin 2): PMID 6319491
- SIRT1 (sirtuin 1): PMID 22523472

Therapeutic target genes (1):
- TGM2 (transglutaminase 2): PMID 16170020

Disease: Brain Neoplasms
Identifier: MESH:D001932
